Organism: Homo sapiens
Source: Harmonizome dataset GEO Signatures of Differentially Expressed Genes for Diseases
Set type: disease perturbation
Association: gene-disease associations by differential expression of gene following disease perturbation
Measurement: gene expression by microarray

Increased expression (300):
EXT2, CSE1L, FBXL5, TMBIM4, PPP1R9A, UXS1, PBX2, SCAPER, HRAS, RIOX2, NPM3, EEA1, POP4, SERINC3, IFT57, TUT7, NDUFAF1, GTPBP6, LASP1, TSLIG2, DICER1, EIF5B, CHD4, FEZ2, SKP1,
ADAM17, MAFG, PXK, RO60, SCPEP1, PTPN4, RPS19, SPEN, MXRA7, KTN1, TCTA, CKAP5, RRAGC, RASA1, CYB561, MECOM, SETX, ARHGEF40, PHACTR2, WBP1L, PSMD9, MYO6, CCND2, SMNDC1, SCLY,
BICDL2, B2M, NME5, DDAH2, PCBP2, UBE2D4, RFC2, RMND5B, FERMT2, ACAP2, STAP2, EDEM1, ZCCHC24, SPSB3, PPM1B, CHRDL1, COX7A2L, CSTF2T, LEPROT, PRRG1, ASH2L, ZDHHC3, UBXN7, EIF3A, UCHL1,
WASHC5, KIAA0232, SYNC, DNAJC25-GNG10, CTR9, PLA2G12A, SCAF11, NCKAP1, NAGA, MTDH, FNDC3B, TULP4, KCNB1, KRT10, USP8, MSRA, GSTM1, PSENEN, MAP4, LBR, PPP1R7, CTBP1, SETD3, MSN, CTNNA1,
ATP5F1D, ANGPTL2, N4BP1, SDCBP, BAG5, RAPGEF5, USP33, RAB9A, RPIA, MAEA, DACH1, PRKAB2, SF3B1, ANKS1A, DYNLL1, PVRIG, PTPN6, WIPI2, IL6ST, KLHDC3, KIFBP, DYNC1LI2, GSTM2, LAMTOR5, ACAA1,
PRKAR2A, CREB3L2, LMBR1L, PABPC4, PTGES2, NUDT9, SCRN1, SPTAN1, SLC22A5, SP140, CCDC91, TMEM183A, ANKRD46, TLE1, YWHAQ, C8orf33, BAHD1, GET1, CAV1, DNAJB14, STRAP, KRAS, PSMD1, TUFT1, NR1D2,
EPRS1, CSTB, AMFR, SESN1, UNC13B, PPARD, CHMP1A, VLDLR, AKR7A2, TRIM16, PAIP1, CRLF3, PHKB, MDH1, PHKG2, AASS, JTB, ME1, TOB1, MXD4, UBN1, ZNF136, MINDY1, NFE2L1, PIGT,
GOLGA5, CDKN2AIP, RNPEPL1, MAP1B, GNE, CHP1, ARHGAP10, DYNLRB1, TMEM140, VEZF1, BUD23, SLC14A1, STAMBP, THOC2, COX7BP1, CHD8, TNPO1, PEX3, PPM1D, ZNF148, MAN2A2, ANXA11, GTF2IRD1, AKTIP, HTATIP2,
SATB1, GRB2, TMEM184B, WRN, PPP1CB, VPS13A, PCSK5, CAP2, RPP30, ATP6V0E1, STARD13, CDC14B, LEMD3, IFNGR1, TPK1, SURF1, PARG, PSMB6, MRPS6, MTMR6, COPS8, SNRK, GLYATL2, LYPLA2, VPS4B,
HMGB1, SLC25A16, TRIM66, SKIC2, LPCAT3, ERBB4, SLC39A6, NDUFA8, HIPK1, TENT4B, EIF1AX, RXYLT1, ANXA7, FKBP9, TMSB10, ALG6, RAB14, RFC5, ACTR1A, RPL27A, NUCKS1, S100A10, CLCN3, KLK1, RAC1,
DAXX, PDP1, WIPI1, ADGRA3, PRR13, TUBA1A, RPS13, MRPL24, NUTF2, SLC29A3, ZNF329, SMAD2, TPD52L1, UBE2G2, RHOC, SCAMP2, CIAO1, RASA2, NF1, ESYT1, DMAC2L, RBM22, MTMR14, DNAJB12, TTC27,
SCNM1, GLB1L, PON2, DDB1, CMC4, DNASE2, OXSR1, EEF1E1, CETN2, ZCCHC2, CLU, SEMA4F, TTC17, PTPRG, SCRIB, PRELID3B, BNIP3L, LYPLA1, TMF1, ACBD3, CNNM3, YWHAE, PRIM1, SAP30, RNF121

Decreased expression (300):
GCN1 PAFAH1B1 EIF2B4 POLA1 TMEM248 APP EIF2B2 SDC2 NONO MED17 PSEN1 SLC35D1 TRIM13 TOX4 DDX18 PDE5A CYP26B1 PURA MEOX1 CRKL ADORA1 UBE2D2 NUP214 MFAP4 TMEM87A
CBFB DPM2 RPP14 LAMP1 COG5 ARIH2 TAB2 THRA CARS1 HSP90AB1 CIAPIN1 PKMYT1 HELZ FHOD1 DCAF7 RBM28 IDH3B NDUFA10 GALC ZBTB5 MTMR9 ASNSD1 TOMM40 AKT3 CXCL9
ZMYM6 SF3A3 FKBP1A CNOT1 SERBP1 NOAZFP API5 ASAH1 DDIT3 EFNB1 TSPAN7 CD40 DSTN PSMD4 SLC7A6 OCEL1 ARF1 RPS2 CPSF4 PACSIN2 INPP5A NOTCH2 MTRR GCDH SEC16A
ABCF2 METTL4 PRPS1 CCKBR MRPS30 CHCHD2 METAP1 YY1 RPS18 YIPF3 PDIA3 LAPTM4A THAP7 SRP72 ZC3H11A RGS17 ADO SUPV3L1 ELK3 FAM50A SDF2 TPT1 CADM1 HRG TLR4
ZNF207 BUD31 IMMT MAPKAPK3 ZNF710 PTGES GM2A CDC37L1 TSPAN12 RANBP3 PLXNA1 MPP1 SNRPA1 MED9 B4GALT7 ATG2B YJU2B ZNF24 FBXO7 ARHGEF10L NSUN3 ADCK2 PAICS DACT1 SIAH1
GCHFR KCTD9 RAB8A RNF126P1 SS18 HAB1 EMG1 RABEP1 CSNK2A1 ODR4 NID1 IMP4 TMEM131 POLE3 AKAP8L SBF1 MAPK13 SERPINB6 CCHCR1 C9orf40 SREBF1 ERLIN1 AR NADK ARL8B
ABCE1 XPO7 TEX30 CYRIA NDUFV1 DOCK9 CACNA1G BCL2L1 DCTN5 RALY TSR1 SRSF1 PDIA6 ANAPC5 MORC4 RAI2 MARS1 HLA-G USP7 CCDC73 HMOX2 IFITM3 MFAP1 SAMD14 YWHAZ
PANK2 PRP4K PECAM1 CSRP2 POLD3 DAP INO80B FBLN1 DRAM1 CLTA ARF3 ZNF195 TMEM63A RBM8A KDELR2 DERL1 GALNS POLR3E VWA8 TRAF6 PSME3 ASTN2 CTNNAL1 TRIM24 SSRP1
SOX15 TRAF3 DR1 EML4 SNF8 AGT CXCL12 FUBP1 ENTPD1 EMC7 MPZL1 GOSR2 GTPBP3 HYOU1 LTBP1 MTPAP TMEM41B KIF2A DNAI4 CAB39 MAPK1 RNF146 FXN HAUS7 PSMD8
SF3B5 DCTN4 MPHOSPH6 IGFBP7 DTX4 CLIC4 EIF4G2 ST6GALNAC4 NDUFV2 TRIP12 RELN PLCXD1 PLCG2 ATP6V1B2 ADPGK SLC4A1AP ASL AIP BFAR RAB11FIP5 IGSF1 PVT1 WDR82 TEX261 ATP9B
NUDT17 HHEX GNL1 AGBL2 PMPCA TRAPPC4 NEDD8 CDC50A TSPAN14 ADORA2B STAT5B UBE2E1 SLC3A2 SERP1 LRRC14 ADGRL3 AUP1 KLF3 ESRRA MDC1 HLA-DRB5 DONSON DUS1L MUTYH CNTN1
WDR77 TM9SF1 OSR2 HADHA AP4S1 MED25 UAP1L1 PDXK THAP4 PRKN NIPA2 SCRG1 TIMM17A CALCOCO2 CAMSAP1 WDR26 CPQ ISOC1 TFPI FBXW11 IL13RA1 TEX10 SP100 ENPP2 ASXL1

Set: Polycystic Ovary Syndrome_Adipose tissue_GSE5090
Study: GSE5090
Link: http://www.ncbi.nlm.nih.gov/geo/query/acc.cgi?acc=GSE5090
